Set: Atherosclerosis (part 2 of 2)
Species: Homo sapiens
Database: Harmonizome dataset CTD Gene-Disease Associations
Description: A thickening and loss of elasticity of the walls of ARTERIES that occurs with formation of ATHEROSCLEROTIC PLAQUES within the ARTERIAL INTIMA. (Experimental Factor Ontology, EFO_0003914)
Link: http://ctdbase.org/detail.go?type=disease&acc=MESH:D050197
Set type: disease
Association: gene-disease associations by manual literature curation
Measurement: association by literature curation

Genes, continued:
HUWE1, CD19, ADCYAP1R1, ING4, MTMR11, H2AC21, DNAAF1, USP4, PIR, AOX1, MAF, NAT1, LCP1, CAST, PXN, LOXL1, TP53INP1, PTAFR, GBE1, PTN, SLC6A3, SFN, PTPN12, ETHE1, GTF2H1,
FXR1, RAB5A, APBB2, UBE3A, LRPAP1, KCNK2, PCYT1A, PMS2, NPTX2, EVL, SLC3A1, NDST1, PGAM2, UQCRFS1, TENT5C, DMGDH, RNF13, ZMYND8, DUSP3, CLDN11, PIM3, HAO1, PIH1D1, RBFOX3, BMP8B,
RHBDL1, GRK4, RNF139, NIPSNAP3B, GJA8, FLNA, AXIN2, GAS1, TPT1, SST, FCGR2B, GJC2, NADK2, HERC1, PPHLN1, ATAD1, KLHL2, MATN3, RREB1, UBE2D1, GABPB2, CBFA2T3, PARP4, SYTL5, GPAT4,
ERC1, DLL4, SH3BGRL2, BCL7A, IFNAR1, TREM1, CDC16, TBC1D2, TAF12, HMMR, NCOR1, HDC, OPA1, ABTB2, CYP2R1, ATP5MF, MFN1, FXYD1, EPHB2, CHRNB1, SLC23A1, DEPDC1B, RBM14, SELPLG, CISD1,
E2F5, FNTB, WNT11, DAD1, FRMD4B, CD70, SH3BP5, CDV3, BCL2L2, ACOX2, PEX11A, SMC4, RRM2B, VCP, ZFP36L2, PNRC1, SELENOW, SIK1, HSPB8, PSEN1, CFI, YWHAB, ITGB6, H3-3B, PAFAH1B1,
ITIH3, IFIT2, FMO2, PIMREG, XRCC4, TUBA1C, RBM25, ACSM3, COMTD1, CD81, PMS1, CDC27, ANK1, TFR2, PLPP2, SFTPD, MLEC, ABCC6, S1PR2, PLEKHA6, ACE2, TFAP4, POC1A, KIFC2, MUC13,
XPR1, GTF2A2, MAP4K3, ACAD8, RHOG, DDX27, TUBB1, SCAPER, PNPT1, QARS, MRPL2, UACA, MYO5C, RGS5, PPL, ESRRA, P2RY2, PA2G4, DIO1, TACR1, HS6ST3, CD177, FUNDC1, TIMM50, DRP2,
TSC22D4, KLF16, EDARADD, MGAT4C, CPN1, PITPNC1, NFYA, EXT1, PSMD8, MYO1E, RASSF4, CAP2, TUFT1, H2BC5, H2BC9, LBR, CACNA1H, SLBP, PPP1R1A, HGD, COLEC12, TUFM, KLF11, ACOT4, AASS,
SNRK, NGFR, LGALS3BP, CXCL11, PODXL, HSPA6, FOXF1, ADAP2, IGSF10, RASGRP3, CCL26, MYF5, TMCC3, TM9SF2, ACVR2A, STARD5, DBNDD2, HACD4, MRPL20, TMEM123, PPP2R3A, SLC26A11, TMEM63A, HOMER3, NXPH3,
PRELP, INPPL1, TERF2IP, PKDCC, SOX7, STK40, AFDN, DMXL2, DNMBP, OPN3, TSPAN3, RAB38, LDB2, MYH1, MS4A6A, ORM2, CCKBR, KCNN4, SLC16A6, ASF1B, ITGA2B, SLC25A30, MRPL12, DNAJC12, DEK,
CTNND1, EIF3C, PIAS1, CD34, CENPI, TSHZ1, IFI6, GTPBP2, FETUB, PSD3, MLLT11, ATP6AP2, TINF2, AMY2B, C1QC, TPP2, HSD17B2, TUBB, P2RX7, BARD1, AOC1, LMCD1, SPAG5, LUM, NINJ1,
CCR7, TMPO, ERBB3, ERCC6, SLC4A7, LRP5, MYCBP2, POLD4, ARHGAP29, SLC27A5, KIF18A, DDAH2, GALM, DYRK2, GNAO1, INA, HIBADH, GPLD1, MACF1, DDR2, NEXN, GJA4, MYBL1, COX7B, POLR2A,
BBX, ST3GAL6, DAP3, EPHB6, PIGQ, SYT5, NGLY1, PGPEP1, SMIM14, KRT6A, CCDC6, MRPS28, MRM3, PRKG2, PRKRA, DR1, RPL34, VRK2, FBXO3, TRAFD1, ATPAF1, TNNT3, BTK, PRSS12, OPCML,
MIS18BP1, SPRR2A, TBXA2R, ERCC4, PAWR, AKAP9, ANLN, COPS6, CYS1, TMEM201, MGRN1, ZNHIT3, RALY, GIMAP1, TMEM120B, WDR82, SECTM1, SPRR2D, ASPHD1, HAVCR1, PDPN, HNRNPR, DLL1, UBQLN1, NEK6,
TRPM7, PFN1, CENPK, CENPU, NCEH1, ATP1A3, S100A1, PDLIM2, YARS1, SRSF7, IRF3, MAG, GABARAPL1, PSME4, SRPX, NGEF, RAB3D, NCOA3, KRT5, PSMA4, GRM5, STC1, NRAS, HTR7, KLF1,
ZC3H13, MIP, VPS13D, BEX4, OSR1, HLA-G, FAM149A, SSR4, SLC6A15, RAP1B, LIG3, SEMA7A, NDUFAF1, ATP6V0D1, GREM2, MMP17, EYA2, ABCA3, CLCN7, CHDH, LGI1, IGHM, PKN2, MED14, LMO2,
BPGM, DOP1B, SEPTIN8, TIMM10, PSMB4, PVR, NCAPG, HMGA2, OIP5, HPGDS, APOC2, CALB2, WDHD1, B4GALT1, FZD5, PPP1R3B, PLXNA2, NDUFA7, CHGA, IMPA1, MERTK, HLF, MCM3, EBP, MAPKAPK2,
GPER1, ASAH1, S100P, ADD3, AVPR1A, ADRA2C, FUBP1, PLA2G12A, SSR3, AKR1B10, SPTLC2, SON, SLC26A2, SQOR, SLC67A1, DDX3X, SFTPA1, ART1, NCKAP5, TRIM44, COX10, B3GALT2, RNF216, ZNF608, SYT4,
EPHA3, CHRNA6, DNA2, PDCD10, MYL12A, CLCA2, CENPL, MYL4, CDK19, PRPF40A, RPL30, NDUFA6, DENND5A, AKAP8, BICD2, CALCR, LEAP2, MYH3, YPEL3, GBP3, PTPN11, GSTZ1, IL33, INHBB, HTRA1,
NFIA, NFYB, NCOA4, BSCL2, PSMD4, PNP, APOH, CGA, LTBR, CDK5R1, UBE2N, ENPP3, KDM3A, SYNJ2, CLIP1, GAS7, CLGN, TLR7, ORC1, RECQL4, FMO3, RRS1, EIF4E1B, PITPNM2, C2orf69,
EPB41, GHITM, MPHOSPH6, EHMT1, PLCD3, CR1L, NEDD8, CLEC4D, TNXB, CHN1, COL11A1, TRRAP, GDPD1, PIK3C2G, NFX1, SPN, SHB, PARM1, ANKRD17, VAMP5, VRK1, STRIP2, TRIM13, PLEK, MIB1,
RANBP2, GINS3, TSPAN2, PES1, IFNGR1, ZMYM3, SLC2A8, FMO4, STX1B, KRT80, SP110, TNNC2, AK5, EIF4H, SELENOK, CYFIP2, ACY1, DAPK3, DKK3, NOG, ATP5F1D, DDX5, ARRB1, TOMM20, MANF,
BCR, UBE2B, HEPH, SDCBP, IRF6, PNPLA3, SEPHS2, TYROBP, IL24, F2RL1, PAX6, OSGIN1, HNRNPA2B1, MNDA, CASTOR1, MRPS18C, NT5C, MUSK, LILRB1, PUF60, MTIF2, ERICH1, CCDC88B, MYO1A, RDH14,
PSENEN, CYB561D2, RAB4B, BTBD9, CHRNA4, NBL1, VGF, INMT, MRPS6, SLC11A1, ADAM8, ADAM9, RPL3, UBE2L6, FRZB, RECK, ERCC6L, NABP1, KNSTRN, TRPV6, OLFM1, KLF15, LTBP1, SERTAD1, VAT1,
ATP7A, XPA, GUCY1A1, SCP2, ITGAE, FCER1A, SMPD2, CLMP, MPC2, CBLL1, INSM1, PCBP4, P2RY14, TRIM54, OTUD7B, S100A14, SH3YL1, POLK, SLC25A24, CD3E, EYA4, MASTL, STEAP3, SPR, ECHDC3,
VAMP4, KMT2C, NOD1, TTC39C, RAB12, FPR1, BBS9, ARID4B, HCFC1, BCL11B, EFNB3, C3AR1, MMP10, PTGER3, TUBB6, TSPO, SPTAN1, ALDOB, HFE, LRP8, HTR2A, IREB2, FZD1, RIOK3, TRAF4,
STK17B, P2RY1, CCS, RPS7, ATAD2, RARRES1, FABP7, CCR1, NIF3L1, CBX1, OS9, CD99L2, NGB, CCNI, HRG, NKTR, MTA1, ARSA, FANCL, EPHA7, ABCB9, PNPO, KLF3, METRN, STAMBPL1,
GNA11, GABRE, SLC30A10, MOXD1, UGT2A3, NAA38, RNF144B, BET1L, PCNX1, LGMN, SDS, XIRP1, RASGRP1, ALDH3B1, HOXD9, TBC1D19, TM7SF2, MRPL46, FUT8, MIR132, EIF3A, GRIP1, NEFL, GIMAP5, SFXN1,
DENND5B, DICER1, COL8A1, FDX1, UGT1A4, H2AC4, E2F7, MVK, DNM1L, UQCRC2, FCGR2A, ARHGAP8, MSX1, SYK, JAZF1, CAPRIN1, C1QTNF1, HNRNPDL, YIPF4, PPP1R3C, LEF1, UGT2B15, HSPA4L, CISH, PLD2,
TNFRSF25, CDO1, FADS3, PDE5A, DUT, GPRC5A, TWIST1, ALCAM, ZEB2, SLC46A1, PTPRK, PRKCG, TNNC1, CADM1, OPALIN, KCNA1, H1-5, CRADD, GLTP, RPL4, AMOTL2, SCAF11, MRPL49, IMPACT, PITPNA,
AGPAT4, MMP19, DCAF11, TLN1, EZH1, SLC39A11, FBLIM1, CLEC11A, TNK2, DYRK1A, SEMA6D, OXR1, PI4K2B, PLCB3, CREB3L3, GOLM1, GCA, MIR122, CRISP3, TMEM183A, KRTAP3-1, CXCR2, MAFB, PCSK6, GLIPR1,
YWHAH, AQP7, EIF3B, MAP4K4, TSHR, MAP3K7, CRIP1, NNT, CARS1, TBL1XR1, MASP1, STK39, SIM2, COXFA4L3, LSAMP, BCL2L15, TADA2A, LRRC49, TESK2, MED4, OSBPL11, CCDC138, GNRH2, TMEM125, PPP4R3A,
ENPP4, SZRD1, SLC25A17, MORF4L1, SPIB, MEF2C, SLC6A2, SMAD9, GP1BB, ERAP1, RCN3, RNASE1, PHB2, HYAL1, BTC, PIK3C3, PPM1G, ADSS2, ACTN2, THYN1, INPP4B, SMYD3, MYL6, CEP57, KCNE3,
UBE2K, TOMM70, TRAM1, TFB1M, PEX19, AFAP1, GFOD1, METRNL, MADD, ASF1A, WASL, HEBP1, DVL1, SAMD9L, KAT6B, SPATA20, SLC48A1, ANO1, SEMA4A, HSD17B6, HPN, ELL2, ANK3, CSNK2A2, EIF1,
TIMELESS, LASP1, CDA, MBNL2, ELAVL1, MT-CO2, SLC25A1, IFNGR2, NEDD4, H2BC18, NES, ACSL3, PTGR1, SORBS1, NRP2, NREP, SPTBN1, ALDH1L1, SHMT2, IL10RA, FLCN, FLNB, SGMS1, ATF1, LHCGR,
SLC22A12, ATP5MC1, MYH9, HLA-DQB1, RPL12, IFT88, HAGH, XRCC2, KCNA3, CITED4, SLC25A36, KLK6, CAPZA1, NIT1, AUTS2, HIF3A, TRERF1, MANEA, MCTP1, MT1L, BLVRA, ATL2, UBR2, EPSTI1, SNTG2,
LGALS4, NOVA1, SGPP1, TNFSF14, PLEKHO1, MLPH, IRF5, IL9, CCNT2, SOCS5, FRK, TSPAN5, SLC1A6, TYMP, DMD, SELENOF, DDI2, TPPP3, RNASEH2B, STIM2, SAMD9, WBP2, MRPL11, GRIN3B, ARPC5L,
GTF3C4, GPR18, TAF6, TSPAN31, SNAI3, PLA2G10, MZF1, FBXL12, RSPH1, TRIM47, NDUFA8, HBS1L, ATP5MK, MAP7D1, SLC16A14, CEP63, PLEKHG2, MRPL34, DENND3, H2AC20, TAF10, KLK1, GLDC, YWHAQ, GRB14,
SLC13A3, PSMB10, FSTL1, PCDH7, SMARCA4, GABRG2, GNMT, MYCN, ACAT2, PBLD, PSMD14, GRIA4, KDM2B, SLC14A2, TCEA3, PDCD2, MT1B, GPRC5C, NPC1L1, NFE2, NPR2, INTS6, GNAZ, WSB2, EIF4G3,
IFNAR2, NECTIN2, FA2H, SMOC1, ATP5MG, MED13L, RPS12, KCNAB1, PTPRN2, SOAT2, MKLN1, TBC1D8, SATB2, GIPC1, HEPACAM, MYO18A, MUL1, NPIPB3, UPK2, MRPS21, FSTL4, SLC6A7, RAD51C, CTNNA1, MT1F,
HNRNPH1, ESD, ATP1B3, TP73, CHORDC1, PPM1D, PRKDC, MYB, NPHS2, GRHPR, BMPR1A, CALM3, RAB27A, SEC14L1, THNSL2, CBX4, PCYT2, PRKACB, PDGFRL, FGF13, EPN2, WNT5B, EPS15, TENM3, ADH7,
SFTPC, MNS1, EML4, LAMC1, DEGS1, PKP4, MUTYH, COX7A2, GLA, MOCOS, PCCB, MARCHF6, HAVCR2, ART5, PHACTR1, KRR1, DYNC1I2, CRCP, CALY, SCUBE2, DCTN6, HERC6, ALKBH7, MS4A1, ZNF148,
LMOD1, MIR183, KLHL8, FCF1, FAM53B, NUP133, SYTL4, NDFIP1, CHIA, CTDSP2, FXYD7, CYBRD1, TMC7, ATOH8, ZFYVE26, SLC43A2, NUDT18, GLRA3, ATXN2, TNFSF15, AKR1C4, JOSD1, VPS4A, CNOT2, STRN4,
PRPSAP2, PCSK5, DST, MED1, ANG, IVL, SLC17A6, PYY, JARID2, PIDD1, PTPN22, SPRED1, YRDC, NUP210, ZMIZ1, MALT1, SMAD5, PAFAH1B3, UQCRB, ETF1, CCDC80, TRA2B, DUSP16, EHBP1, PDIA5,
SACK1D, SCG2, PALM2AKAP2, RBBP7, MT-CYB, AMBP, PSMB2, FECH, IHH, SLC34A2, SLC25A25, MAFK, TDO2, OXTR, GABBR2, UMPS, SOX2, EIF2AK2, CYB5B, CYP2S1, SPRY2, LMNB1, IFT81, CD300A, MIR146B,
ARTN, IL18RAP, HLA-A, SSBP4, SNCAIP, SAMD8, MIR15B, FBH1, ZHX3, CLPP, ABHD17A, SKP1, UBAP2L, MYOZ2, NAGLU, PIEZO1, OIT3, RASSF6, NUDT16L1, PARP16, RPL38, RPL23A, SLC39A9, MTERF3, MUC5B,
OSBPL5, PACS1, MYBPC2, RPTOR, RAB1B, LRRC8A, MEGF6, EIF2AK1, MIR222, TRHDE, SEMA3F, PPP1R16B, VWA5A, RAB34, USP48, TMPRSS6, ZIC2, TMOD4, LPCAT3, MEIS2, SULT1E1, ABCB6, BMPER, AQP2, APC,
REV3L, KPNA3, SF1, SDHC, BPTF, KHK, UPF3B, TLN2, CLCF1, PALS2, MYO10, SMURF2, BACH2, ELK3, FCGRT, TIAM1, CD163, NDUFS5, GCAT, GRB7, CREBRF, HAT1, PPIF, GRM1, SLC37A4,
KIF20B, ASPH, IER5, SRSF2, E2F2, GINS2, TIA1, MIR212, ASAP3, TGM3, IQCE, S1PR4, GLDN, DNAAF11, TMEM63B, MFAP3, SYCP2, IFI27L2, DMBX1, TJAP1, COMMD6, NTF3, PTGER4, KRT1, ATP1A2,
HTR1D, MATN2, BAIAP2, CPM, PIK3C2A, LRIG1, FNBP1L, GFPT1, KCNJ5, TUBB4B, NF2, CYTIP, ENAH, NDUFS8, LTBP4, FAM162A, MC1R, FURIN, BCL11A, AMH, LRP4, TAT, AIFM2, EHD1, PTPRJ,
AGL, ELOVL1, HEY2, ITGBL1, ADM2, OLIG1, CDK8, PNLIPRP2, WNT6, MPHOSPH8, SYNGR2, NEIL2, SNRNP200, C8G, MIR150, ISL1, MRPS16, RHOT2, UBL5, RNF115, COIL, APOF, NEK7, SLC24A2, HECW2,
TICAM2, UBR1, VPS37B, KIF1C, SENP7, GMPR2, SBF2, TNS4, HAUS7, MYCT1, NOL6, TSG101, RTKN2, PKNOX2, ST8SIA3, SNRPF, SUPT3H, NDUFC1, FAU, ARHGAP12, SMC5, TMEM106A, BCLAF1, CSNK1A1, NCOR2,
ADK, USP2, ADRA1A, LPCAT1, LNPEP, RSRC2, CDC42EP3, SLC31A2, CSRNP1, BAG2, TRPM4, SPINT2, STAG2, ITIH2, KDM5B, SYNGR1, RAPH1, MSI2, G2E3, TNFRSF8, AKT3, FUCA1, TGOLN2, RHOBTB3, RTKN,
GPM6A, DPP3, CLEC10A, FAM13A, PSMC4, COQ8A, RBBP4, GABBR1, NR5A1, PROCR, ST6GAL1, DEPP1, NOLC1, SRM, TFF3, VPS13C, EPB41L2, LRRN1, INPP4A, SLC38A6, UBAC1, ETFRF1, RRP9, IL3RA, URI1,
HOOK1, PAQR7, TAF5L, AP3S1, RASIP1, TMC4, SLC35B2, DLX4, CA14, DNTTIP2, SSTR4, SLC30A6, RSPO3, BCL7C, TUBB4A, KLRK1, TMEM14C, OASL, MAK, HAPLN2, SART3, PPM1E, GDF3, UBE2E1, SLC60A1,
CMKLR1, ZMYM2, ADAM10, ADAM19, TPCN1, PCDH19, COMP, RFLNB, ARHGAP20, IL13RA2, OMD, ARHGEF2, FAM171B, ARL4C, SPAG9, SLC44A2, DTNA, HEXA, WNK1, PRKAB2, KCNJ3, MT-ATP6, CXXC5, TENT5A, CDH4,
HIBCH, SRF, PYCR1, NARS1, GNAI3, ACMSD, RASAL1, PICALM, TSPAN7, TFF2, SCN1A, TCF12, CHST10, LRRC2, KRT81, TSPAN11, GPR61, LY9, MORN4, ERMAP, MIEF1, MIR342, FSCN2, SYNPO2L, RXFP1,
ECD, HEXD, BEND6, REXO1L1P, SLC2A7, KYNU, CD63, FBXO5, WDR87, ALDH7A1, WIPI1, SRSF1, ADORA2B, TSBP1, SIGMAR1, INHBE, EPGN, GPRIN2, MARCO, NUCKS1, SERINC2, RGS10, BDH2, KRT13, CYP2J2,
MMP11, NEUROD1, XPO1, TAX1BP3, SIRT3, CAPNS1, TNNI2, PRICKLE1, RPS15A, NAB1, MCF2L, RALGDS, SLC25A13, ZBTB10, PCP4L1, PEA15, YPEL5, PLAGL1, SLC18A3, FOXF2, CEMIP, PPP1R14C, SEC14L4, RAB5C, MANSC1,
PLA2G4C, STARD10, COL22A1, TMEM86A, VPS36, CHRDL1, MAP4K5, RDH16, EXOC2, UBASH3B, YME1L1, MRPL24, RASSF7, SUSD2, SIRT5, CALN1, FN3K, SMARCAL1, SOX3, RNF11, PEX6, SUMO2, UBXN1, EID3, KCNT1,
ARPC5, USP47, B4GALNT1, SOWAHC, SUSD4, HCN2, CYP26B1, PRSS23, BRIP1, EAF2, F12, BRD2, STARD4, ACAN, RALA, HMGN3, HMGN2, TACC1, PAX8, KRT23, IKBKE, GNL3, SMOC2, TARS1, RAB4A,
PNPLA8, YAP1, CYP2A6, ALDH1B1, PSAP, SHANK2, HNRNPAB, RANGAP1, RPS20, CBX3, SLC47A1, NTSR1, CD82, SDHB, KIF1A, FNDC3B, UTRN, LGALS2, CLTC, ARF4, MEX3B, C2, CYP39A1, THBS4, RAB30,
CXCL13, FUT3, KCTD5, IL17RA, SRL, RLF, PCSK4, HLA-DMB, CRYZL1, KLHL11, MOG, CPXM1, VAV1, IGSF8, ITGA10, MIR155, WBP1, TACO1, CDK20, SNED1, NEDD1, RPS25, SNAPC1, WDR5, TCIRG1,
CDK11B, TAGLN3, TBC1D15, DDX60, RNF19A, TRIP6, LPAR6, SHTN1, DAZAP2, REEP1, SPTLC3, SLC66A1, MST1R, EYA3, HOXB9, MICB, SETD4, NKD2, PLA2G15, RBM38, CAB39L, TENM4, HES2, REM2, ACOT12,
PRSS35, RAB2A, CACNB4, GABRA3, ADH1C, EFNA4, UMOD, GLYAT, ELMO2, DDX41, MNT, USP25, GPR6, FRMD5, MTMR6, SEMA3E, TOM1, CSN2, MRPL33, PNPLA7, TMEM116, TEX261, TEX264, DOK2, ASB2,
HCP5, GRID2, PKD2L1, HOXC10, BTBD2, CFAP65, DNAJC17, CERS2, ABRACL, LGI3, PDZD11, H2AC15, TELO2, C2CD3, MTMR12, RBM42, STARD3, FOXK1, JADE1, PHF12, GK5, EEF1D, SYN2, HILPDA, F13A1,
SLC51B, REEP6, AGPAT3, ARID5B, TRPV2, HMGCL, ADHFE1, SLC26A4, IFITM2, MAP1LC3A, ESM1, TLR1, ZYX, SLC41A2, HJURP, DPP7, RND1, KRT17, S100G, CSHL1, COX7A2L, DYNLT3, SYNPO2, HK3, TP53I11,
ZFTRAF1, CDH16, NRARP, HDAC8, HSPB2, PRUNE1, LIMS2, LONP2, MFNG, EIF3I, FBXL4, EXOC3, EXOC4, TTPAL, DNAJA3, NDUFA9, TRAM2, LILRB3, PEX14, MARCHF2, OTULINL, SLU7, ANKRD22, ZBTB4, RENBP,
MEP1B, NARF, OAS3, LRP11, UTP20, NAAA, MSRB2, CEMIP2, NHSL1, PRR16, STK25, GPSM1, UNC119, TRIM37, MIPEP, SUMO3, CAPN7, GOLIM4, FERMT1, MYL11, RELN, DLX2, RASL11B, SSR1, TSLP,
UBE2D2, JMJD6, CCNH, MID1IP1, P4HA2, PZP, LMAN1, SUMO1, ESCO2, ERP29, OAZ3, MIR497, SIRT6, TLR8, TMEM60, APOM, MRPL43, TRAF3IP3, MIR205, OSBPL9, UBP1, VPS18, TUT1, EDA, CHPF2,
PRR18, TREX2, MED26, JPT1, TRIM3, PDGFC, PYGO2, SERPINI1, DDHD2, RPL5, RPA1, UBE2D3, CLEC7A, KCNJ11, TCN2, TNFSF4, SMO, ARHGAP11A, BMP8A, MTBP, MSX2, SACS, L1CAM, PPM1A, TSPAN8,
F11R, HOXA10, USP36, COPS4, WBP4, VARS2, SLC6A11, EXOSC9, PNMT, TICAM1, ANGPTL6, CD109, OPHN1, SDAD1, NDUFB5, SH3GL2, GABARAP, MMP23B, SPEG, OSBPL8, TXNDC5, CD1D, BLMH, COL10A1, PTPRM,
MRPL9, ATP5PB, ELOA, PRG4, SYT11, PAN2, HBG1, MBOAT1, CLN3, IFT122, PIGP, PNRC2, CORO1B, PID1, RNPS1, CEP68, BYSL, CNMD, SIAH2, ADARB1, ANP32E, GULP1, DMAC2L, IL10RB, CRELD2,
SNX10, SLC22A9, KLKB1, CCT6A, BAAT, PSIP1, GULOP, AZGP1, GFRA2, GLS2, CDH5, RPS15, PTPRO, CCR3, BLNK, IQGAP1, RCAN2, SLC2A11, UMODL1, TSHB, KCNK7, KRT10, TMPRSS5, KCNA4, KLK2,
DDX24, TAF7, ACAD11, MYBPH, NTNG1, RO60, RYR3, CENPS, PHTF1, NDN, ADCY1, SIPA1L1, TPD52L2, KRIT1, RASGRP2, RPS21, MCM8, HDAC7, FBXO31, CHAC2, ATXN10, DDX10, MAPK8IP3, CIB2, ANGPTL3,
NDUFB9, STEAP2, ENTREP1, RPL36, DET1, AIF1L, NANOS1, CD5, HLCS, HABP2, SRR, SLC25A12, DMTF1, FAM43A, IL27RA, ARHGAP10, GDF9, SH3BP2, RPL26, COMMD3, NIN, SLC13A2, SULT1C2, NME4, MEOX2,
ALDH9A1, RPN2, NSD2, STX3, TTN, FHL1, CYP3A7, DIAPH1, FTMT, SPTY2D1, ALDH3B2, ZMIZ2, KRT2, MCF2, MED23, SLC28A3, ARHGAP35, DCDC2, SLFN13, MEX3D, SAMD12, ABLIM2, KLHL18, SUPT4H1, DROSHA,
ELOF1, KIF7, PAOX, FAM117B, SGSH, INPP5K, KCTD6, ACSM2A, HRC, FEM1A, DCLRE1B, RNF32, SDK1, CYP4F11, MED18, XKR8, ARHGAP30, SLC25A46, ISM1, LYPD6B, H2AC14, MEDAG, ICOSLG, WNT16, TPK1,
ITGA7, PAPPA, BLVRB, LAMP3, EZH2, MFAP4, SLC16A10, IMPA2, ABCC9, RBBP8, PRKCH, DRD3, SLC17A8, TEAD4, LILRB4, HTT, CDX2, COBLL1, SHANK3, PGLS, CDC42EP2, ADCY8, MLYCD, SLC6A20, TRAK1,
BAP1, ATRNL1, CCNDBP1, CTTNBP2NL, SLC6A14, CNKSR3, NUP98, CHFR, ASAP1, PREPL, SLC24A3, SLC66A2, GRIK3, PDE8A, FAT4, FEM1C, IDH3G, EPHB3, NMB, CHD4, CDK13, NMNAT2, MFAP3L, NAPA, HASPIN,
IARS1, ORAI1, TTC39B, ATE1, MOV10, MC4R, UGT2B28, RPL14, RGS20, PTS, TBC1D1, DDIAS, NUP37, GPR37, BANP, TUBA1B, HNRNPU, GARS1, CA12, TMT1A, PON3, DTL, ATP2B2, IL16, GPSM2,
LSS, SDC1, CPEB1, NACC2, SIPA1L2, TSPAN13, MND1, PLCD4, AMMECR1, ZC3H12A, P2RX5, APBB1, WDR6, NUS1, OAZ2, ITM2C, PTGES3, RCOR2, EHF, PLXNC1, SPTBN2, APPL2, JPH1, STARD13, PURB,
TMX1, ASAH2, C4BPA, GRIK1, NUMB, AMPD2, PRKX, EXOC6, NDUFB3, RNF34, FAM110B, UBE2A, ALPK2, PCBD1, SOX13, TTC39A, DNER, PMPCB, TANC1, RPS18, MIR200B, PAK6, RPS6KC1, ING3, SSBP2,
TOX, ABHD11, KIFAP3, STRN3, DDX3Y, ANKRA2, SRP72, SDCBP2, TSPAN12, NTN4, SCX, ASB13, TMEM100, FANCI, AGO2, CAMK2N1, NLRP3, MPG, SULT1A3, MEF2A, DDIT4L, ABCC8, CYP2F1, HSPB6, DHRS2,
EPS8, SPRR1A, CLDN4, DPYD, LDLRAD3, MIR210, NLGN1, MESP2, FHDC1, LZTR1, LRRC45, MIA3, SEC16A, RTEL1, INTS5, SIK3, NKX2-2, CACNG4, RING1, TIMM44, DLGAP2, CIP2A, SYT3, DND1, SLC4A3,
SIGIRR, RNLS, DOHH, LPAR2, ACKR2, SLITRK6, INVS, RHOV, EFR3A, INTS3, AAMP, CBY1, FBXW9, MRPL55, ZCCHC9, MIR141, SCYL1, UBXN6, RMND5B, TRIM31, YIPF1, FOLR1, RAD51AP1, GZMB, NAT8,
FSHR, GK, CRIP2, CORO1A, SCARB2, RBBP6, PTMS, ATP2B4, THBS2, MAP1A, ERF, CHCHD3, SI, MRPL19, AP2B1, HNRNPC, LARGE1, FNIP1, LIMS1, FOXO4, IL18R1, HJV, NDUFA1, HEXIM1, RALGAPA1,
OSBPL3, EFNA5, CERT1, KCNAB2, HIP1R, ART4, DLGAP4, PTPN14, SLC66A3, RFFL, UBA5, RPL7A, EEA1, RSL1D1, NMT1, RGS12, SLC27A4, UBR4, ASCL2, APCDD1, TPH1, RASSF5, S100A3, MTAP, MID1,
KTN1, PARP9, TCP11L2, PEX3, ZSWIM6, NPHP4, RPL19, POLD3, PHLDB2, PHTF2, LAMTOR2, DSTN, DUSP9, IFI30, NAB2, ARHGDIB, HEXB, H3C12, KLRB1, VWA5B1, PMP2, IFT140, SULT1D1P, WNT10B, SLN,
PPA2, KIFC3, IGSF6, CLSPN, DDHD1, TMCC1, CLPX, ITPK1, MXD4, RPL35A, NPEPPS, NSFL1C, MSRB1, RBP7, STRBP, NRXN3, DDOST, TOR1B, SLC30A7, CHGB, SLC16A4, TPST1, PRODH2, TINAGL1, MYO7A,
TLE3, CRLF1, ARF3, ZIC1, PCBP1, GPHN, PLEKHA2, SNU13, ST6GALNAC2, GLIPR2, GDPD5, TAF9, CCNO, TRPV4, SEPTIN9, COL4A2, HDHD3, LIPA, CARMIL1, CHST1, ACTN1, STOM, TP63, SLC4A1, ZYG11B,
RGN, HRK, IVD, ENPEP, IFNLR1, GINS1, MSH6, UNC5A, NPTXR, CCL18, WDR7, HOOK2, NPAS3, TBC1D5, MIR206, DSG3, BHLHE22, VIT, CASKIN1, TOX4, APH1A, CAPSL, NUMBL, TRAPPC3, NOSIP,
MRPS15, ARHGAP25, LETMD1, FCSK, TARBP2, PAQR4, PRR5L, VAC14, TRPM3, KCNK15, TMEM88, POFUT1, CLASP1, GALC, SSH1, MRPL27, MRPL22, LIMD1, NUDT12, ATP9B, SYDE2, SCGB3A1, DHDH, TAB3, SH3TC1,
GNPDA2, LENG8, KGD4, CNIH2, OTOF, RELT, CELF4, RASL10A, CLDN9, FGFBP3, RRM1, SCT, INCENP, CHAF1B, RRAS2, RPS27L, IL12RB2, CPEB3, ALG2, EEIG1, EPHA5, ARL3, MYADM, TMBIM1, GLG1,
PKD1, HSPB3, FZD8, PARG, SCN3B, LRIG3, SBK1, ZFR, WAS, SGCB, RTP4, ETV1, SLC43A1, UBA7, CACNB3, LFNG, H2BC12, MFAP2, SLC30A2, SLC15A4, GJB3, SEC23B, TMEM176A, HEATR1, SMN1,
YES1, ZCCHC2, ZCCHC7, HECA, SCARA5, PTPRA, MAX, RERG, PLEKHA1, APOBEC1, ABR, SCAMP5, RPN1, ELOVL7, APH1B, CD2AP, RPRM, CORO1C, FZR1, AKR1C2, TP53I3, KCNN2, DPYSL2, GRPEL1, KPNB1,
CELF2, ALK, RYR1, RAD23B, MTSS1, CTSC, SLC22A6, MIR10A, SLC2A14, TSPAN14, NCR1, ACKR1, MPP3, PTK6, IRS4, NCBP2, ARHGAP31, TXLNA, LY6G6C, LPCAT4, MIR638, HIRA, VTI1A, ENOX2, GP2,
ROR2, CMPK1, SHBG, ZFYVE19, UROS, GALNT4, DHRS1, MSI1, GPD1L, LEFTY2, VPS8, YLPM1, DHX57, MED24, GOT1L1, TRANK1, CCDC126, RFXANK, MYL10, KIF13B, ACAP3, TRNP1, OSGEPL1, CHST12, TEKT1,
CAMTA2, ADAMDEC1, KCNK6, FBXO33, ANKRD2, NUP62CL, POLL, BMERB1, PMCH, THSD4, GNG10, GPR27, LRRC8B, IAH1, MYT1L, CPNE4, SNUPN, FAIM2, SLC38A3, DAAM1, CASP8AP2, CYP2C18, CCL24, ABHD6, UQCR11,
SLC19A1, PPP5C, CENPH, MYL7, CD2BP2, NAA15, GABRA6, RFK, MPRIP, TBL1X, CUL1, TIFA, LYAR, SSRP1, GPC4, DCXR, ISYNA1, CHSY1, ENTPD5, SERPIND1, NDC1, PRDX4, NDUFB8, GALR2, DIO3,
RGL1, IRAK3, CCRL2, COBL, PTPRS, PTPRD, RPL13, ZBTB20, SYT12, COL13A1, F8, BLM, ENPP1, CRYZ, ATP5ME, FGF5, ETV6, CPB2, MT-ND1, KDM1A, SLC17A7, MPC1, SLA, PPAN, RGS8,
HOXA5, DOCK9, WDR4, ERCC3, AQP5, SAMHD1, SMARCE1, HLA-DMA, NUMA1, B3GNT2, SLC44A4, CRY2, RFTN1, SGK3, PNISR, SLC16A2, SUV39H2, TREM2, NELL2, SYVN1, GLI3, MSH3, SRPK1, RPL24, TMEM106B,
AHCYL1, TXNL1, ANXA6, ATP8B1, ADNP2, TOR1AIP2, MIR369, HLA-DPA1, RALGAPA2, RFXAP, MIR375, TTC28, FZD10, WNT7B, ENTPD3, RABGGTA, GBA2, ACAD10, GLMN, RNF5, DYNC2H1, HAS1, PAX5, EDEM3, SLC25A42,
EBAG9, PARP8, PLEKHG1, MICAL3, ATP13A4, ARHGAP4, SNIP1, RER1, CYP4F8, MCRIP2, TRAPPC6A, CPN2, KLHDC8A, RFNG, SLC4A8, MAML2, HLA-DOA, FAHD2A, TTC12, SLC45A4, CER1, MIR184, RGS18, CSNK1G2, NEUROG1,
CTNNBIP1, APOL3, GALNT12, PRKAR1B, KRABD3, POLR1F, RPE, METTL21A, DCHS1, CIZ1, LUZP1, CORO7, FBXW2, ELMO3, LSM2, RAI2, ATG2B, MIR149, TMEM59L, EIPR1, PWWP3B, POLR2H, POLR2J, PCBP3, CCDC127,
METTL9, PRG3, COMMD5, B9D2, FBXL9P, KRT27, NECAB3, UBE2QL1, SLC49A3, TMEM163, YBX1, SRSF11, SLC29A3, HSPB7, RPIA, CSF3R, TYK2, PDE10A, CREB5, CD3G, ADCYAP1, NMU, RBM5, FLI1, ATP1B2,
KCNJ1, DPEP1, EHD3, RBPJ, MN1, PARP2, STAU2, CCKAR, FOXD1, RPS11, LTBP2, IRF2, CSDE1, SMC3, SPRY1, CMA1, PHF20L1, CHKA, RACK1
